# ZNF665 (zinc finger protein 665)

Organism: Homo sapiens
Source: ChEA3 tissue library, other lower GI
Content: genes co-expressed with the factor in samples of this tissue

Co-expressed genes (300):
LIN52, ZBTB8B, SHOX, KIF6, CWF19L2, PAAF1, RSRC2, UPF2, GSDMA, SLC35E3, DDX46, LARP1B, NRDE2, C5AR2, RFC1, SDCCAG8, ZNF7, HCAR1, C15orf40, HEPACAM, ZBTB25, ZBTB8A, VPS53, GBP1P1, TMEM192,
EIF5B, MORN3, ZNF8, CIMIP5, STPG1, TSPAN10, RPL32P3, AC073065.3, BBOF1, POC1B-GALNT4, C12orf43, RNPC3, TMEM161B, SNX22, SAG, AHI1, LA16C-431H6.6, POLR2J3, SYAP1, MTDH, CHAF1B, ZNF26, RP4-701O16.5, FAM133B, RASGRP4,
ZNF554, RSBN1L, TRIM72, XPNPEP3, PRP4K, CFAP251, DYNC1I2, TRIM73, IFT54, METTL21A, EIF3J, MPHOSPH8, YIPF4, MAPK9, WDR70, SLTM, DYNC2I1, RASGRP3, GIGYF2, SH2D3A, METTL2B, ORAI2, NUBPL, GDPGP1, RP5-961K14.2,
FBXO36, AIRIM, SGO2, FCRL2, GEMIN6, CACNA1A, CICP27, TSLIG3C, NSRP1, HINFP, GTF2IRD2, GARRE1, HMGB1P5, RP11-229P13.2, TRAPPC2, CYP4F8, MYCBPAP, CRX, YTHDC1, PGBD4, NEK5, ETFBKMT, RASEF, PRRG3, TMEM116,
ZNF791, ZNF556, ZC3H13, MEFV, NPFFR1, AFMID, WDR31, ERICH1, UQCRHL, ZPR1, RIPPLY3, ZNF713, HMGB1P39, MCF2L2, SYF2, AC074019.2, ZRSR2, ANKS3, H2BC26, EFCAB11, MTO1, METAP2, TRAPPC5, ZNF396, EID2B,
FRMPD1, NARF, TMEM40, ANKRD11, PPP5D1P, LRRC69, ZNF70, DOCK8-AS1, LRTOMT, SMARCA4, ZNF273, MPHOSPH6, DNAAF1, ZMYND8, PNPT1, RP11-2I17.1, DNAL1, SNRNP27, TAF1D, KNOP1, TSLIG1, SCAND2P, NMT2, NUGGC, MITD1,
RSPH3, SRRM1, USP8, PUS1, E2F3P2, SPRYD4, ZNF793, PFDN1, CFAP96, BRD3, TMEM145, GPR12, PSMD14, FAM110D, HSPA4L, WDR93, PUM3, IHO1, CLN3, MNAT1, RAB13, NBPF9, RPAIN, PHACTR4, DFFA,
ORC6, USHBP1, EMC3-AS1, C3orf62, BCL7A, FBXO27, DZANK1, ZNF302, SELENOS, GFOD2, CHST12, MTRNR2L4, ZNF234, RAD51C, KLK11, CFDP1, CACNG8, HNRNPM, EMX2, CEP104, CTC-543D15.1, TTF1, CTD-2521M24.4, MAGI1, CNR2,
LRRC74B, CSF2RA, CABYR, ZNF844, MPLKIP, MTCO2P22, CCDC174, CMB9-22P13.1, SLC19A4P, ANKRD18A, MT-ND3, P2RX5-TAX1BP3, CCDC191, DNAJC5B, ZDHHC24, SFSWAP, ANAPC16, ZNF382, TRMT10B, NKAP, CBX3, ARHGAP8, EIF2S2, ZNF321P, NMNAT1,
UBXN11, RHD, RSRC1, KB-1980E6.2, SLC35E1, NWD1, NEK8, SYTL1, GOSR1, FAM221A, FCAR, GPATCH1, IFT20, POLR1G, SMARCC1, SNTG1, CTC-479C5.12, SLC27A5, ZNF774, RP11-124D2.7, GPAA1P2, KCNG4, AC009967.3, RAD9A, HEMK1,
TBCCD1, SCRG1, NDUFV3, ANKRD20A1, GPR82, LTO1, TMEM105, CCL16, INO80B, PCLAF, CEBPZOS, HS3ST1, HINT3, SOX4, HEBP2, FBXL18, TMEM78, ZNF383, SPACA6, CD200, PTPN2, NANOG, AAK1, CWC25, LRRC57,
CYP3A43, TLCD2, TMEM212, RP5-1187M17.10, MMACHC, PIGX, FTLP6, YPEL1, NOXA1, ATP5ME, CFAP107, MRPL1, TMA7, RHEX, CMTM7, MESD, GATAD1, CETN2, PTGR2, LTBR, DNMT1, GUSBP5, CA5A, XXBAC-BCX105G6.12, CIRSR
